REBIMASTAT
Homo sapiens, Probes & Drugs

Targets (6):
- MMP14 (matrix metallopeptidase 14): biochemical pActivity 7.4
- MMP2 (matrix metallopeptidase 2): inhibitor; biochemical pActivity 7.39
- MMP3 (matrix metallopeptidase 3): biochemical pActivity 6.8
- MMP1 (matrix metallopeptidase 1): inhibitor; biochemical pActivity 7.82
- MMP9 (matrix metallopeptidase 9): inhibitor; biochemical pActivity 7.6; drug target
- MMP7 (matrix metallopeptidase 7): inhibitor; biochemical pActivity 7.64
